Organism: Homo sapiens
Source: Enrichr library DepMap CRISPR GeneDependency CellLines 2023
Set type: genes whose CRISPR knockout reduces the fitness of a cancer cell line
Resource: https://depmap.org/

Genes (503):
AARS2, AASDHPPT, ACAD9, ACTR5, ADAT2, ADAT3, ADSS2, AGAP9, AIFM1, AMY2A, ANAPC13, ANKRD49, ANKRD52, ARHGEF7, ARID2, ATP5MC2, ATP5ME, ATP5MG, ATP5PF, ATP5PO, ATPAF2, ATXN10, ATXN7L3, AURKAIP1, BARD1,
BCAR1, BCS1L, BIRC6, BOLA3, BRAT1, BRCA1, BRD7, BTAF1, C18ORF21, C1D, C1QBP, C9orf78, CAMLG, CAND1, CARS2, CCDC144A, CCDC51, CCNC, CD276, CDH1, CDK6, CDK8, CEP55, CEP85, CHTF8,
CIRSR, CIT, CNN2, CNOT9, COA5, COA6, COA7, COASY, COG4, COG7, COQ2, COQ7, COX10, COX11, COX19, COX4I1, COX5B, COX6C, CSDE1, CSH2, CTC1, CWC25, CYC1, CYLD, DARS2,
DAXX, DAZAP1, DCP2, DCPS, DDA1, DDI2, DDX28, DEPDC1, DHX29, DHX30, DIAPH3, DICER1, DLD, DLG5, DLST, DMAC1, DNAJB6, DNAJC2, DNLZ, DOLK, DOLPP1, DPH1, DPM2, DPM3, DRAP1,
DROSHA, DUSP10, EARS2, EDC4, EGFR, EIF3K, EIF3L, EIF4ENIF1, EIF5AL1, EIF5B, EIPR1, EMC1, EMC2, EMC4, EMC6, ENO1, ERBB2, ERBB3, EXOC2, EXOC4, EXOC8, FADD, FARS2, FASTKD5, FERMT1,
FIS1, FKBPL, FLII, FOSL1, FOXK1, FOXRED1, GADD45GIP1, GATB, GATC, GCSH, GET1, GFM1, GFM2, GGNBP2, GLMN, GLRX5, GOLGA6D, GOLGA8R, GPI, GRHL2, GTPBP10, H2AC7, H2BC3, H3C11, H4C4,
HARS2, HEATR3, HEMK2, HEXIM1, HIKESHI, HMGN1, HNRNPA1, HNRNPF, HSD17B10, HSP90AA1, HSPA14, HUS1, IBA57, ICE2, IDH3A, IER3IP1, ILK, IMMT, IMPDH2, INS, INTS14, INTS15, ISCA1, IST1, ITGAV,
ITGB1, JMJD6, JUNB, KATNB1, KDM1A, KDM8, KIF14, KIF2A, KIFBP, KLF10, KLF16, KLF5, KNTC1, KRAS, KRTAP5-1, KRTAP5-3, LARS2, LCE1B, LGALS9, LIAS, LIG3, LIN54, LSM12, LSM14A, MAGOHB,
MAP1LC3B, MARCHF5, MARK2, MATR3, MCMBP, MED10, MED15, MED16, MED19, MED23, MED24, MED25, MED7, METTL1, METTL17, MIIP, MIMS1, MIX23, MPRIP, MRE11, MRM2, MRPL11, MRPL12, MRPL13, MRPL14,
MRPL15, MRPL16, MRPL17, MRPL18, MRPL2, MRPL20, MRPL22, MRPL23, MRPL24, MRPL28, MRPL3, MRPL40, MRPL46, MRPL47, MRPL48, MRPL50, MRPL54, MRPL58, MRPS15, MRPS17, MRPS18B, MRPS2, MRPS25, MRPS26, MRPS27,
MRPS28, MRPS30, MRPS35, MRPS6, MRPS7, MSL1, MTERF3, MTG1, MTIF2, MTRF1L, MUC20, MYBL2, MYL12B, MYL6, NAA35, NACA2, NARS2, NASP, NDE1, NDUFA1, NDUFA10, NDUFA13, NDUFA2, NDUFA3, NDUFA5,
NDUFA6, NDUFA8, NDUFAF3, NDUFAF4, NDUFAF5, NDUFAF6, NDUFAF7, NDUFB2, NDUFB4, NDUFB8, NDUFC1, NDUFS1, NDUFS2, NDUFS7, NDUFV1, NDUFV2, NFATC2IP, NFRKB, NFU1, NIPBL, NKAPD1, NME6, NR2C2AP, NSMCE1, NSMCE2,
NSMCE4A, NSUN4, NUBPL, NUP58, ODR4, OR10A4, OR1E2, OR2L5, OR7G3, ORC3, OSBPL11, OSBPL9, OST4, PAGR1, PAK2, PARN, PARS2, PAXIP1, PBRM1, PDCD5, PDCD6IP, PDCL3, PDPR, PDSS1, PFDN4,
PGM3, PHF8, PIAS1, PIK3CA, PITRM1, PMM2, PMVK, PNISR, PNKP, POLG, POLG2, POLQ, POLR1G, PPA2, PPCS, PPIH, PPP2R2A, PPP6C, PPP6R3, PRAMEF18, PRCC, PRDX2, PRPF39, PRUNE1, PSMG1,
PTAR1, PTCD1, PTPN1, PUS3, PYURF, QRSL1, RAB10, RAB6A, RAPGEFL1, RARG, RARS2, RBBP7, RBM10, RBM12, RBM18, RBSN, RCC1L, RCOR1, RELA, RFK, RGP1, RMI2, RNH1, RPIA, RPUSD4,
RTN4IP1, RTRAF, SCNM1, SCYL1, SDHA, SDHAF1, SDHAF2, SDHB, SEC62, SEPHS2, SHC1, SINHCAF, SLC25A26, SLC25A38, SLC7A5, SLIRP, SLX9, SMARCA4, SNAI2, SNRNP48, SNRPA, SNX15, SRSF9, SSBP1, SSR2,
STAMBP, STARD7, STEEP1, STN1, STRIP1, STX4, STXBP3, SVBP, TACC3, TADA2A, TAF1D, TAF4, TAFAZZIN, TAX1BP3, TCERG1, TDP2, TEAD1, TECR, TEDC2, TEFM, TEN1, TFAP4, TFB1M, TFG, TGFBRAP1,
THOC6, THRAP3, TIPARP, TIPRL, TLN1, TMEM167A, TMEM242, TNPO1, TOX4, TP63, TPRKB, TRAF2, TRIT1, TRMT10C, TRMT6, TRMT61A, TRNAU1AP, TRUB2, TSEN34, TSLIG3B, TUBD1, TUFM, TWNK, TXNRD1, UBA5,
UBA6, UBB, UBE2H, UBE2V1, UBE2Z, UBIAD1, UCHL5, UFC1, UGP2, UQCC1, UQCC2, UQCC3, UQCR10, UQCRB, UQCRQ, USE1, USP18, UTP14A, VCL, VEZT, VPS16, VPS36, VPS45, VPS52, VPS53,
VPS54, VPS8, WAC, WAPL, WARS2, WDR26, WDR4, WDR73, WWTR1, XRCC2, YBEY, YEATS2, YIPF2, YIPF5, YIPF6, ZC3H3, ZC3H4, ZFC3H1, ZFP36L1, ZFP36L2, ZFX, ZMYND8, ZNF143, ZNF217, ZNF622,
ZNF706, ZNHIT1, ZRANB2

Set: HKGZ-CC
